Organism: Homo sapiens
Source: Probes & Drugs

Targets (4):
- LCK (LCK proto-oncogene, Src family tyrosine kinase): inhibitor; biochemical pActivity 8.26
- FLT3 (fms related receptor tyrosine kinase 3): inhibitor; biochemical pActivity 9.55
- SRC (SRC proto-oncogene, non-receptor tyrosine kinase): inhibitor; biochemical pActivity 8.22
- YES1 (YES proto-oncogene 1, Src family tyrosine kinase): inhibitor; biochemical pActivity 8.24

Compound: MAX-40279
